GO term: protein-lipid complex assembly
Species: Canis lupus familiaris
Database: Gene Ontology annotations
Description: The aggregation, arrangement and bonding together of proteins and lipids to form a protein-lipid complex.
Identifier: GO:0065005
Parent terms: is a protein-containing complex assembly; is a protein-lipid complex organization
Child terms with annotated genes: plasma lipoprotein particle assembly (11); lipid tube assembly (1)
Aspect: biological process
Evidence codes: IEA electronic annotation

Genes annotated directly (1):
- APOA4 (apolipoprotein A4): involved in, IEA

Further genes annotated to more specific terms (12):
MTTP, APOA2, LPCAT3, DGAT1, APOM, ABCA1, APOB, ABCA7, SOAT2, APOA1, APOE, SNX9
